Organism: Mus musculus
Source: Rat Genome Database disease ontology annotations
Evidence codes: IAGP association of genotype and phenotype; ISO sequence orthology

Genes annotated directly (19):
- Mapk3 (mitogen-activated protein kinase 3): ISO from CTD PMID:27093858
- Bdnf (brain derived neurotrophic factor): treatment, ISO PMID:32193501
- Grin1 (glutamate receptor, ionotropic, NMDA1 (zeta 1)): ISO from CTD PMID:27093858
- Gabrg1 (gamma-aminobutyric acid type A receptor subunit gamma 1): IAGP from MouseDO
- Btd (biotinidase): ISO from ClinVar PMID:10400129
- Mir125a (microRNA 125a): ISO PMID:25380251
- Gfap (glial fibrillary acidic protein): ISO from CTD PMID:27093858
- Mapk9 (mitogen-activated protein kinase 9): ISO from CTD PMID:27093858
- Ntrk2 (neurotrophic tyrosine kinase, receptor, type 2): treatment, ISO PMID:32193501
- Prkcg (protein kinase C, gamma): ISO from CTD PMID:27093858
- Aif1 (allograft inflammatory factor 1): ISO from CTD PMID:27093858
- Mapk8 (mitogen-activated protein kinase 8): ISO from CTD PMID:27093858
- Tnf (tumor necrosis factor): ISO from CTD PMID:27093858
- Cdk5 (cyclin dependent kinase 5): ISO PMID:21161138
- Cdk5r1 (cyclin dependent kinase 5, regulatory subunit 1): ISO PMID:21161138
- Fos (Fos proto-oncogene, AP-1 transcription factor subunit): ISO from CTD PMID:27093858
- Il1b (interleukin 1 beta): ISO from CTD PMID:27093858
- Mapk1 (mitogen-activated protein kinase 1): ISO from CTD PMID:27093858
- Calca (calcitonin/calcitonin-related polypeptide, alpha): ISO from CTD PMID:27093858

Disease: trigeminal neuralgia
A syndrome characterized by recurrent episodes of excruciating pain lasting several seconds or longer in the sensory distribution of the TRIGEMINAL NERVE. Pain may be initiated by stimulation of trigger points on the face, lips, or gums or by movement of facial muscles or chewing. Associated conditions include MULTIPLE SCLEROSIS, vascular anomalies, ANEURYSMS, and neoplasms. (Adams et al., Principles of Neurology, 6th ed, p187)
Identifier: DOID:12098
Synonyms: epileptiform neuralgia; epileptiform neuralgias; Fothergill disease; Idiopathic Trigeminal Neuralgia; idiopathic trigeminal neuralgias; Secondary Trigeminal Neuralgia
Parent terms: is a syndrome; is a trigeminal nerve disease
